Gene list: T Helper 17(Th17) Cell Spinal Cord Mouse
Species: Mus musculus
Database: Enrichr library CellMarker 2024
Set type: marker genes of a cell type
Resource: http://bio-bigdata.hrbmu.edu.cn/CellMarker/

Genes (9):
- Cish (cytokine inducible SH2-containing protein)
- Fosl2 (fos-like antigen 2)
- Il17f (interleukin 17F)
- Irf4 (interferon regulatory factor 4)
- KLK2
- Rbpj (recombination signal binding protein for immunoglobulin kappa J region)
- Rora (RAR-related orphan receptor alpha)
- Rorc (RAR-related orphan receptor gamma)
- Tmem176a (transmembrane protein 176A)
